Microsporum canis CBS 113480: curated Gene Ontology annotations
Source: UniProt-GOA
Evidence codes: ISS sequence or structural similarity

cysteine-type deubiquitinase activity (molecular function, GO:0004843)
- MCYG_01106 (ubiquitinyl hydrolase 1): enables, ISS

metallocarboxypeptidase activity (molecular function, GO:0004181)
- ECM14 (Inactive metallocarboxypeptidase ECM14): NOT enables, ISS

signal peptidase activity (molecular function, GO:0009003)
- SEC11 (Signal peptidase complex catalytic subunit SEC11): enables, ISS

tryptophan dimethylallyltransferase activity (molecular function, GO:0050364)
- dmaW (Tryptophan dimethylallyltransferase): enables, ISS

ubiquitin-protein transferase activity (molecular function, GO:0004842)
- MCYG_08494 (E3 ubiquitin-protein ligase): enables, ISS

endoplasmic reticulum membrane (cellular component, GO:0005789)
- SEC11: located in, ISS

extracellular region (cellular component, GO:0005576)
- MCYG_00144 (Aspartic protease pepA): located in, ISS
- ECM14: located in, ISS

vacuolar membrane (cellular component, GO:0005774)
- MCYG_00832 (Vacuolar membrane protease): located in, ISS

vacuole (cellular component, GO:0005773)
- ECM14: located in, ISS

carbon catabolite repression of transcription (biological process, GO:0045013)
- MCYG_00491 (Anaphase-promoting complex subunit 4-like WD40 domain-containing protein): involved in, ISS
- MCYG_01106: involved in, ISS

protein transport to vacuole involved in ubiquitin-dependent protein catabolic process via the multivesicular body sorting pathway (biological process, GO:0043328)
- MCYG_08494: involved in, ISS

protein ubiquitination (biological process, GO:0016567)
- MCYG_08494: involved in, ISS

regulation of protein ubiquitination (biological process, GO:0031396)
- MCYG_08658 (Carbon catabolite repressor D): involved in, ISS

ubiquitin-dependent protein catabolic process (biological process, GO:0006511)
- MCYG_01106: involved in, ISS
